MYOZ2 (Homo sapiens): relations recorded in MSigDB transcription factor motif sets

MYOZ2 has its expression controlled by ATF3; DBP; JUN; MAZ; MEF2A; MEIS1; MYB; REPIN1.